Organism: Danio rerio
Source: FishEnrichr library GO Biological Process 2018
Set type: genes annotated to a Gene Ontology biological process

Genes (14):
- b4galt1 (beta-1,4-galactosyltransferase 1)
- bmpr2a (bone morphogenetic protein receptor type 2a)
- bmpr2b (bone morphogenetic protein receptor type 2b)
- col27a1a (collagen, type XXVII, alpha 1a)
- col27a1b (collagen, type XXVII, alpha 1b)
- col8a1a (collagen, type VIII, alpha 1a)
- crim1 (cysteine rich transmembrane BMP regulator 1 (chordin-like))
- emilin3a (elastin microfibril interfacer 3a)
- fbn3 (fibrillin 3)
- lamc1 (laminin subunit gamma 1)
- loxl5b (lysyl oxidase-like 5b)
- ngs (notochord granular surface)
- tdgf1 (teratocarcinoma-derived growth factor 1)
- vangl2 (VANGL planar cell polarity protein 2)

Gene list: notochord morphogenesis (GO:0048570)
